# Inflammatory myofibroblastic tumor

Organism: Homo sapiens
Source: Orphanet rare diseases and associated genes

Inflammatory myofibroblastic tumor is a rare neoplastic lesion of the submucosal stroma, which can develop in any organ, often occurring in the lung, mesentery, omentum and the retroperitoneal region. It is histologically heterogenous, composed of spindle-shaped cells, myofibroblasts and inflammatory cells. It is usually benign, however local invasion, recurrence, malignant transformation with vascular invasion and metastases may occur. The presentation is nonspecific and depends on the organ involved. Some patients may present with paraneoplastic syndrome (fever, malaise, weight loss, anemia, thrombocytosis) or symptoms related to compression of adjacent organs, such as bowel obstruction.

Associated genes (6):
- CLTC (clathrin heavy chain): part of a fusion gene, PMID:17656252
- TPM4 (tropomyosin 4): part of a fusion gene, PMID:10934142
- CARS1 (cysteinyl-tRNA synthetase 1): part of a fusion gene, PMID:13679433 PMID:12112524
- ALK (ALK receptor tyrosine kinase): part of a fusion gene, PMID:17063337
- TPM3 (tropomyosin 3): part of a fusion gene, PMID:17063337
- RANBP2 (RAN binding protein 2): part of a fusion gene, PMID:12661011

Identifier: ORPHA:178342
Parent terms: is a Rare soft tissue tumor
